Curated Gene Ontology annotations of one organism
Evidence codes: ISS sequence or structural similarity

positive regulation of androgen secretion (biological process, GO:2000836)
- T1PYH1 (Glycoprotein hormone subunit beta domain-containing protein): involved in, ISS

positive regulation of estradiol secretion (biological process, GO:2000866)
- T1PYH1: involved in, ISS

positive regulation of gene expression (biological process, GO:0010628)
- T1PYH1: involved in, ISS

follicle-stimulating hormone receptor binding (molecular function, GO:0031762)
- T1PYH1: enables, ISS

lutropin-choriogonadotropic hormone receptor binding (molecular function, GO:0031775)
- T1PYH1: enables, ISS

protein heterodimerization activity (molecular function, GO:0046982)
- T1PYH1: enables, ISS

Organism: Salminus hilarii
